Organism: Homo sapiens
Source: DGIdb

Targets (4):
- CDK5 (cyclin dependent kinase 5): inhibitor; GuideToPharmacology
- GSK3A (glycogen synthase kinase 3 alpha): inhibitor; GuideToPharmacology
- CDK1 (cyclin dependent kinase 1): inhibitor; GuideToPharmacology
- CDK2 (cyclin dependent kinase 2): inhibitor; GuideToPharmacology

Compound: 6-PHENYL[5H]PYRROLO[2,3-B]PYRAZINE
